Organism: Mus musculus (genes given as human orthologs)
Source: Harmonizome dataset MPO Gene-Phenotype Associations
Set type: phenotype
Association: gene-phenotype associations from phenotyping studies of knockout mice
Measurement: association by various assays depending on phenotype

Genes (11):
COMP, DMD, MTMR14, MB, NOS1, PPARGC1A, ATP2A1, SLC2A4, KCNJ11, EIF4H, SCN4A

Gene set: muscle fatigue
An abnormal, increased fatiguability of the musculature. (Human Phenotype Ontology, HP_0003750)
Link: http://www.informatics.jax.org/searches/Phat.cgi?id=MP:0003646
